Curated Gene Ontology annotations of one organism
Evidence codes: ISS sequence or structural similarity

18S rRNA cytidine N-acetyltransferase activity (molecular function, GO:1990883)
- P54008 (RNA cytidine acetyltransferase): enables, ISS

tRNA cytidine N4-acetyltransferase activity (molecular function, GO:0051392)
- P54008: enables, ISS

Organism: Achlya ambisexualis
